Relations of Homo sapiens SFMBT2 in curated interaction databases, through Pathway Commons

SFMBT2 interacts with AKT1 (BioGRID) [PMID 34941261]; CASZ1 (IntAct/BioGRID) [PMID 24981860]; CLK1 (BioGRID) [PMID 26167880]; DCD (IntAct/BioGRID) [PMID 24981860]; GRHPR (IntAct/BioGRID) [PMID 24981860]; HNRNPL (BioGRID) [PMID 28611215]; KDM1A (IntAct) [PMID 24981860]; L3MBTL3 (IntAct/BioGRID) [PMID 24981860, 32296183]; LYPLA1 (IntAct/BioGRID) [PMID 32296183]; MOV10 (BioGRID) [PMID 22658674]; NXF1 (BioGRID) [PMID 22658674]; PHC1 (IntAct/BioGRID) [PMID 28514442, 32296183, 33961781]; RBPJ (BioGRID) [PMID 36129980]; SAMD1 (IntAct/BioGRID) [PMID 24981860]; SCMH1 (IntAct/BioGRID) [PMID 32296183]; SCML1 (IntAct/BioGRID) [PMID 32296183]; SCML2 (IntAct/BioGRID) [PMID 32296183]; SIAH1 (IntAct/BioGRID) [PMID 32296183]; SLF2 (IntAct/BioGRID) [PMID 32296183]; SMN1 (IntAct/BioGRID) [PMID 24981860]; SMN2 (IntAct/BioGRID) [PMID 24981860]; TFAP4 (IntAct/BioGRID) [PMID 32296183]; UBE2O (IntAct/BioGRID) [PMID 32296183, 34921745]; VIRMA (BioGRID) [PMID 29507755].